# ZNF644 (zinc finger protein 644)

Organism: Homo sapiens
Source: ChEA3 tissue library, retina
Content: genes co-expressed with the factor in samples of this tissue

Co-expressed genes (300):
ERCC6L2, ZNF484, PTPN4, SP4, PCM1, BIRC6, ZBTB44, DENND4C, CENPC, TBL1XR1, ACVR2A, ZNF678, ANKRD26, ANKRD36, CEP350, BDP1, FRYL, MAP3K4, ZNF292, TTC21B, RBM12B, ZNF638, N4BP2, KRIT1, ATAD2B,
AKT3, RSBN1, PHF3, PTAR1, ZNF518A, ATM, TET1, ANKRD36C, RIMBP3C, STAG1, LCORL, NBEA, RP11-213G2.3, WDFY3, CAND1, RLF, RGS22, HFM1, KDM5A, XRN1, FAM135A, COP1, ZGRF1, GUSBP9, SENP6,
TMEM161B, PHIP, BARD1, FAM185A, ZNF148, ZMYM2, CEP295, SCAF8, MPHOSPH9, HMBOX1, RFX3, GXYLT1P3, REPS1, ZDHHC21, STXBP5L, RIF1, RSBN1L, ALG10, ZNF141, PPP1R9A, FBXL4, NEK4, ELF2, PARD3, ADGRV1,
USP34, ZNF250, SNX13, ANGPTL1, NAA35, CRB1, STRBP, CASP8AP2, ZNF451, CNOT6L, ADGRL3, BLTP1, ZBTB10, CSRNP3, PCF11, MON2, NIPBL, C1QTNF3-AMACR, DMXL1, NECAP1P2, NPAT, WDR33, TRDMT1, AC006195.2, POU2F1,
P2RY1, RC3H1, KIF27, ZNF654, BAZ2B, QSER1, GPR22, ASH1L, BRAF, CHD7, ATR, VPS50, KCNA3, AC125232.1, CEP70, HDAC9, ZBTB11, RNGTT, ZNF510, ADGRB3, KLHL24, SUGT1, ZNF197, ARID4B, SP3,
LRBA, PIK3R4, CDK13, HMX1, ATRNL1, HEATR5B, DST, DENND1B, RPS6KC1, ZBTB37, GRM8, FAM185BP, ZNF354C, MED13L, ARMC8, SSBP2, PMS2P3, ANKRD20A2P, NFXL1, TOP2B, SEC22A, DDX6, DYNC2H1, THAP12P2, UBR3,
OXNAD1, ZNF214, GUSBP2, THAP9, SLCO5A1, CREB1, INO80D, TASOR, MEIS1, LARP1B, PPP6R3, ZNF518B, RORB, MATR3, TNPO1, NHLRC2, PUM1, FAM184A, TAS2R64P, CNTRL, GRIA4, PGGT1B, LRGUK, IPMK, GPATCH2,
HACE1, FBXW7, STON1-GTF2A1L, ZMYM4, KIAA1958, RP11-74E24.2, AC092881.1, CWF19L2, AC159540.14, PTPRG, TTLL7, B3GALT2, USP47, ALMS1P1, UBR5, TBCEL, MTCL3, ST7L, ZBTB41, RP11-486G15.1, ZXDC, PDIK1L, AMER2, REV1, EPC2,
H1-2, CPSF6, TRIM33, ECEL1, AP000889.1, LRP6, PRDM13, QTMAN, TUT4, CSPP1, ARMC2, PHF14, PIKFYVE, MARCHF1, FAT3, CNTLN, ZNF138, PHF20L1, TAF13P2, ZZZ3, CEP97, HADHAP1, FZD3, AC092835.2, USP37,
ATF2, USP1, WDR74, PTK2, NSUN3, ANKRD26P4, DOP1A, SETX, NSD1, DCAF16, RNF180, RP11-1415C14.3, LRRTM3, LCOR, MIER3, ARID2, CLHC1, ZNF572, RANBP2, PAN3, DPY19L2, PTBP2, TTC23L, AP000857.2, CLASP2,
TRIM13, RP11-124L9.1, RP11-311B14.1, HES5, RP11-768G7.1, SETD2, SPICE1, CH17-64J14.4, GS1-165B14.2, RP11-482L11.1, CHD1, USP45, SCAF11, HMGB1P41, PIK3CA, AGO4, GUCY1A2, MAGI3, PPM1A, RP1-28C20.1, SMU1, PDS5B, ZNF879, BTAF1, ZFYVE9,
RASGEF1B, THSD7A, RP11-154D3.1, ZNF252P, GUSBP4, AASDH, GAPDHP42, MEGF10, SNTG1, TXNDC16, H4C5, RP11-342L8.2, TBC1D31, CXCR6, MAN1A2, ZNF454, TGS1, SAMTOR, TPTE2P5, ZSCAN23, RBBP4, PLCL2, AC006994.1, ZNF704, N4BP2L2
